# large ribosomal subunit

Organism: Candidozyma auris
Source: Gene Ontology annotations
Aspect: cellular component
Evidence codes: IEA electronic annotation

The larger of the two subunits of a ribosome. Two sites on the ribosomal large subunit are involved in translation, namely the aminoacyl site (A site) and peptidyl site (P site).

Genes annotated directly: part of, IEA (22):
B9J08_001708, B9J08_002779, CJI97_001488, B9J08_000955, B9J08_005005, B9J08_003127, B9J08_001278, B9J08_001922, CJI97_005088, CJI97_003207, CJI97_002834, CJI97_002583, B9J08_004006, CJI97_001328, B9J08_002622, B9J08_004835, B9J08_003596, CJI97_003199, CJI97_004017, CJI97_000974, CJI97_002370, CJI97_004617

Identifier: GO:0015934
Synonyms: ribosomal large subunit
Parent terms: is a ribosomal subunit
